# pi4p

Organism: Homo sapiens
Source: Harmonizome dataset GeneRIF Biological Term Annotations
Set type: biological term
Association: gene-biological term associations from literature-supported statements describing functions of genes
Measurement: association by literature curation

Genes (13):
ACBD3, ARFGAP1, ARFIP1, ARFIP2, GGA1, GGA2, GGA3, GOLPH3, KCNQ2, KCNQ3, OSBP, PI4KB, PIP5KL1
